Kinase: EPHB6 (EPH receptor B6)
Species: Homo sapiens
Database: KEA3, BioGRID 2021 library
Content: binding partners from BioGRID

Interacting proteins (24):
- ERBB2 (erb-b2 receptor tyrosine kinase 2)
- ASB12 (ankyrin repeat and SOCS box containing 12)
- BCL6 (BCL6 transcription repressor)
- DDIT4L (DNA damage inducible transcript 4 like)
- DUSP18 (dual specificity phosphatase 18)
- SAT1 (spermidine/spermine N1-acetyltransferase 1)
- INCA1 (inhibitor of CDK, cyclin A1 interacting protein 1)
- STYX (serine/threonine/tyrosine interacting protein)
- MTARC1 (mitochondrial amidoxime reducing component 1)
- TRIB3 (tribbles pseudokinase 3)
- TEKT5 (tektin 5)
- PRMT5 (protein arginine methyltransferase 5)
- OBSL1 (obscurin like cytoskeletal adaptor 1)
- TCF4 (transcription factor 4)
- AFDN (afadin, adherens junction formation factor)
- NOTCH2NLA (notch 2 N-terminal like A)
- EPHB4 (EPH receptor B4)
- HSP90AA1 (heat shock protein 90 alpha family class A member 1)
- REL (REL proto-oncogene, NF-kB subunit)
- NIF3L1 (NGG1 interacting factor 3 like 1)
- MSX2 (msh homeobox 2)
- TRIM39 (tripartite motif containing 39)
- DUSP19 (dual specificity phosphatase 19)
- POU6F2 (POU class 6 homeobox 2)
